Genes Involved In Prostate Cancer
Homo sapiens, Enrichr library Enrichr Users Contributed Lists 2020

Set type: gene lists contributed by users
Resource: https://maayanlab.cloud/Enrichr

Genes (26):
- AMACR (alpha-methylacyl-CoA racemase)
- BEX1 (brain expressed X-linked 1)
- BEX2 (brain expressed X-linked 2)
- BNIPL (BCL2 interacting protein like)
- CCK (cholecystokinin)
- CD177 (CD177 molecule)
- CD86 (CD86 molecule)
- CHP2 (calcineurin like EF-hand protein 2)
- CYP3A43 (cytochrome P450 family 3 subfamily A member 43)
- CYP3A5 (cytochrome P450 family 3 subfamily A member 5)
- DNAH5 (dynein axonemal heavy chain 5)
- DUOX1 (dual oxidase 1)
- HPN (hepsin)
- KIAA1210 (KIAA1210)
- KRT14 (keratin 14)
- KRT15 (keratin 15)
- KRT23 (keratin 23)
- KRT5 (keratin 5)
- LAMB3 (laminin subunit beta 3)
- MIR205HG (MIR205 host gene)
- NEFH (neurofilament heavy chain)
- PRDM8 (PR/SET domain 8)
- SLC16A5 (solute carrier family 16 member 5)
- SLC2A5 (solute carrier family 2 member 5)
- TRIM29 (tripartite motif containing 29)
- WFDC2 (WAP four-disulfide core domain 2)
